# NKX2-3 (NK2 homeobox 3)

Organism: Homo sapiens
Source: ChEA3 tissue library, prostate
Content: genes co-expressed with the factor in samples of this tissue

Co-expressed genes (300):
RP4-566D2.1, RPL5P34, AC027612.3, AC104978.1, CTD-2561J22.3, RP11-257K9.8, AP000354.2, MRGPRE, RP11-21G15.1, RP11-51L5.2, PSAT1P4, RP11-45P15.2, RP1-152L7.8, TDRD5, RP11-160H12.3, RP11-140L24.3, YWHAQP7, RPS18P13, CTD-2158P22.1, RP11-820I16.2, PRLHR, CTD-2272G21.2, RP11-480G7.2, AQP11, SPATA31A7,
RP11-325O24.2, AC104634.3, SUMO1P3, TRIM64, FRG1KP, RP11-510I21.1, HNRNPA1P63, RP11-348H3.4, OR2T5, U82695.5, RP11-467I20.5, RP11-334E6.2, FXYD6P2, HNRNPA1P42, MTND1P10, AL022344.2, SLC22A6, AP000438.4, BECN2, TPPP2, AC073063.10, GAB4, SMIM21, OR2G6, RP11-20E23.1,
RP11-731J8.1, OR52A5, RP11-170L9.1, RP5-884C9.3, AC090625.1, RP11-179H18.8, OR52I2, SLC25A18P1, VPS26AP1, FSHB, AC026185.1, RP11-293B7.1, BANF1P2, RP11-297L17.6, ART1, MTND5P20, OR2W5, GVINP2, OR7E117P, OR5G1P, RP11-263C24.3, RP11-959F10.4, RP11-19N8.3, RP11-146F11.2, OR52W1,
RP4-562D20.2, RPL17P44, C11orf40, EIF1P6, AC104297.1, SNRPCP14, OR14K1, CCND2P1, RP11-309P22.1, OR52J3, AC068044.1, ALDH7A1P4, RP11-244H18.4, RP4-635A23.4, ARL6IP1P3, SNRPGP5, RP11-377K22.2, AL022345.11, CALCP, RP11-1021O19.2, RP11-959F10.5, RP11-330C7.4, OR2T29, RP11-51E20.1, RP11-310E22.6,
NMNAT1P2, ZNF101P1, OR14I1, SLC1A2, RP1-102G20.2, OR51I1, FGF22, RPL23AP14, RP11-809N8.6, HMGB4, FMO7P, AP006294.2, CYCSP28, RP11-395G17.1, MTND6P14, RP11-368M16.6, OR2AT2P, TOMM22P5, HSPD1P14, RP11-91P24.3, OR5P2, RP11-807H22.5, RP11-448N3.1, OR7E33P, SLC22A8,
RP11-293G6__B.8, OR52K2, RP11-613F22.7, AC079781.7, OR5G5P, SNRPGP19, RP11-526K21.2, SAR1AP3, RP11-510N19.2, OSTCP5, OR4G11P, PCMTD1P7, RP11-882I15.1, HMGN1P30, OR2AS1P, RP11-691N7.6, RP11-549L6.2, AC092106.2, APOBEC4, GSTO3P, RPS12P18, MTND1P34, RP11-457D20.2, RP11-467I20.4, METTL15P3,
PIWIL3, CROCCP5, RP11-611O2.2, RP11-214N16.2, SFTPA1, P2RX3, OR52J2P, RP11-697H9.5, RAC1P7, OR7E15P, SFR1P1, OR11L1, ASB11, SLC22A24, NODAL, NDUFA8P1, RP11-338O1.3, KNOP1P4, RP11-490D19.8, FMO6P, MC5R, RP3-452M16.1, DNAJC5G, RP11-301M17.2, RP11-438N5.4,
AMD1P1, OR5P1P, UBQLNL, EIF4A1P8, KCNA4, RP11-666A1.4, RP11-248J23.7, BNIP3P33, HMGN2P13, RP11-50B3.1, KRT8P51, PPP1R1AP1, SDHCP2, RP11-108K14.8, CTD-2218G20.1, RP11-349G13.1, HMGN2P32, RP11-144G6.13, RPS24P14, TOP1P1, RP11-241I20.1, HSD3BP1, RP5-1092L12.2, LIPN, RPL36AP55,
HNRNPA3P1, TPT1P10, GLRX3P2, SSX13P, OR2G3, CACYBPP1, OR52J1P, FAM204BP, AC009237.10, IGKV1OR10-1, TRMT112P6, GS1-124K5.7, OR2T35, RP11-119F7.3, IFIT6P, RP11-421K23.1, THEM7P, MTCO2P23, AC013474.4, SCYL3, NUTF2P5, RP4-635A23.3, RNFT1P2, RP11-732A19.1, MTND1P27,
RPS20P5, VCX3B, RPL12P31, HMGN2P41, RP11-44N12.4, RP11-208P4.1, RBMXL2, OR5B21, RP11-326C3.16, HTATSF1P1, RPS27P1, RPS3AP40, RP11-114G11.3, SLC12A3, MTND2P12, H3P36, RPL13AP17, RPS7P9, RAG1, OR52H1, CD46P1, RP4-675G8.3, MROH9, RPL23AP22, RP11-707G14.8,
CYCSP34, MOV10L1, NEBL, RP11-345I18.1, AC018463.4, RP11-296P7.4, RP1-209B5.2, CDX2, DIRAS2, RP11-432I13.6, NRBF2P4, OR52A4P, MTCO3P42, ROM1, HMGB2P1, RP11-235D19.4, MRGPRD, MS4A6E, MTATP8P1, ST13P20, KCNK18, RAB42P1, DRC5, YY1P1, MRPL35P2,
RP11-193H5.7, AP000857.2, RP11-397P13.7, THAP12P7, RP11-312J18.3, OR5P4P, CNN3P1, NCR1, RBBP4P4, HNRNPFP1, PTGES3P4, RP11-536C10.26, BTBD8, RPL22P11, OR10A5, AKR1B1P2, LINC00328-2P, RP11-183E9.2, RP11-640M9.4, AC024067.1, GCSAML, TCHHL1, EIF4A2P2, LIPC, OR52M1
